Organism: Homo sapiens
Source: DISEASES (Jensen lab), knowledge channel; confidence from 1 to 5

Genes annotated directly (3):
- SAA2 (serum amyloid A2): confidence 4, AmyCo
- TTR (transthyretin): confidence 3, AmyCo
- SAA1 (serum amyloid A1): confidence 4, AmyCo

Genes annotated directly: confidence 5, MedlinePlus (28):
- HLA-DQA1 (major histocompatibility complex, class II, DQ alpha 1)
- PTPN2 (protein tyrosine phosphatase non-receptor type 2)
- LACC1 (laccase domain multifunctional purine nucleosidase 1)
- TRAF1 (TNF receptor associated factor 1)
- HLA-B (major histocompatibility complex, class I, B)
- TNFAIP3 (TNF alpha induced protein 3)
- HLA-G (major histocompatibility complex, class I, G)
- CCN6 (cellular communication network factor 6)
- SLC11A1 (solute carrier family 11 member 1)
- MIF (macrophage migration inhibitory factor)
- PTPN22 (protein tyrosine phosphatase non-receptor type 22)
- TYK2 (tyrosine kinase 2)
- IL2RB (interleukin 2 receptor subunit beta)
- HLA-DPB1 (major histocompatibility complex, class II, DP beta 1)
- RUNX1 (RUNX family transcription factor 1)
- ANKRD55 (ankyrin repeat domain 55)
- HLA-A (major histocompatibility complex, class I, A)
- STAT4 (signal transducer and activator of transcription 4)
- FAS (Fas cell surface death receptor)
- IL6 (interleukin 6)
- CD247 (CD247 molecule)
- UBE2L3 (ubiquitin conjugating enzyme E2 L3)
- HLA-DRB1 (major histocompatibility complex, class II, DR beta 1)
- IL2RA (interleukin 2 receptor subunit alpha)
- HLA-DQB1 (major histocompatibility complex, class II, DQ beta 1)
- TNF (tumor necrosis factor)
- ZFP36L1 (ZFP36 like 1 zinc finger CCCH-type)
- CTLA4 (cytotoxic T-lymphocyte associated protein 4)

Term: ICD10:M06
